Organism: Rattus norvegicus
Source: Rat Genome Database, Mammalian Phenotype annotations

Genes whose perturbation gives this phenotype (1):
- Lepr (leptin receptor): PMID:26537785

Phenotype: pancreas hyperplasia
increase in the number of normal cells in normal arrangement in the pancrease, typically resulting in increased size
Identifier: MP:0009110
Synonyms: hyperplastic pancreas; pancreatic hyperplasia
Parent terms: is a enlarged pancreas
